Organism: Homo sapiens
Source: miEAA, miRTarBase mature

microRNAs (3):
hsa-miR-19a-3p, hsa-miR-1-3p, hsa-miR-19b-3p

microRNA set: EFR3A
